# zero

Organism: Homo sapiens
Source: Harmonizome dataset GeneRIF Biological Term Annotations
Set type: biological term
Association: gene-biological term associations from literature-supported statements describing functions of genes
Measurement: association by literature curation

Genes (13):
S100B, CYP2D6, IL23R, ESR2, APC, MPZ, CCR5, CCL20, IL17A, PMP22, AIRE, IL12RB2, SOD2
